Organism: Homo sapiens
Source: DSigDB
Evidence: text mining of abstracts

Genes named with it (89):
- ABCA1 (ATP binding cassette subfamily A member 1): PMID 22749998, 21151462, 20425756, 22038684, 19443194, 24733548
- ACKR5 (atypical chemokine receptor 5): PMID 24670266, 21367920, 21367920, 20664801, 22475809, 22923017
- ALB (albumin): PMID 22389273, 23391486, 23268079, 22388930, 22295891, 22536073
- ALOX12 (arachidonate 12-lipoxygenase, 12S type): PMID 22984144, 22984144, 22819560, 23603610, 20858748
- ALOX15 (arachidonate 15-lipoxygenase): PMID 22275352, 21362086, 24039864, 24134486, 23603610, 20858748
- ALOX5 (arachidonate 5-lipoxygenase): PMID 22275352, 23351835, 23298524, 20558833, 20558833, 21206090
- ATP8A2 (ATPase phospholipid transporting 8A2): PMID 22415588, 24396061, 19784538, 20167098, 23376618
- BBS9 (Bardet-Biedl syndrome 9): PMID 20154155, 23509703, 21336984, 24863294, 24901700, 20664072
- BCL2 (BCL2 apoptosis regulator): PMID 24250476, 22943605, 23106698, 23168911, 22038684, 21325776
- BDNF-AS (BDNF antisense RNA): PMID 23791734, 23289548, 24651157, 23963508, 21852084, 23481688
- CASP3 (caspase 3): PMID 22342579, 20570403, 22749998, 21892882, 22038211, 24896321
- CBL (Cbl proto-oncogene): PMID 20950829, 23276800, 22305406, 21715432, 24951991, 23890848
- CCR8 (C-C motif chemokine receptor 8): PMID 20702811, 22927428, 19906641, 21206090, 21206090, 19572372
- CDT1 (chromatin licensing and DNA replication factor 1): PMID 21917707, 21917707, 21917707, 24225025, 24225025
- CNR2 (cannabinoid receptor 2): PMID 22051448, 24854955, 20951563, 20951563, 20601112
- COX8C (cytochrome c oxidase subunit 8C): PMID 23361365, 23107686, 21659508, 24454781, 24503478, 22730630
- CYGB (cytoglobin): PMID 24760401, 21591683, 20631419, 24127338, 24760204, 24979774
- CYP2C8 (cytochrome P450 family 2 subfamily C member 8): PMID 25020466, 25020467, 21945326, 22995157, 19965576, 19965576
- CYREN (cell cycle regulator of NHEJ): PMID 22371413, 22855869, 24453077, 23278660, 23599375
- DDR2 (discoidin domain receptor tyrosine kinase 2): PMID 23698161, 24401815, 20576916, 24182638, 20435846, 25020464
- DECR1 (2,4-dienoyl-CoA reductase 1): PMID 24284429, 23106698, 22927428, 20702831, 23376618, 24918290
- DIANPH: PMID 24726883, 23737732, 20844021, 23573479, 24642910, 20097580
- EGFR (epidermal growth factor receptor): PMID 20363323, 23426968, 23426968, 20425756, 23285198, 20538990
- ELOVL5 (ELOVL fatty acid elongase 5): PMID 22245719, 21310868, 24863294, 19906358, 22216341, 24919687
- EPHB2 (EPH receptor B2): PMID 22300262, 21367920, 22221673, 22927428, 19906641, 24454781
- EPHX1 (epoxide hydrolase 1): PMID 21854866, 20664072, 22009065, 22975950, 23676336, 24631907
- FADS1 (fatty acid desaturase 1): PMID 21310868, 24890013, 21829377, 22139893, 22140540, 22260857
- FADS2 (fatty acid desaturase 2): PMID 20363355, 20363355, 21362034, 21310868, 21829377, 22140540
- FOXC1 (forkhead box C1): PMID 21567302, 22543191, 20380207, 24807616, 23229570, 24515629
- GINS1 (GINS complex subunit 1): PMID 20371730, 22139893, 21629834, 23213007, 23054549, 22582992
- GLA (galactosidase alpha): PMID 20397628, 24078131, 20424008, 24088297, 21524311, 24052399
- GLI2 (GLI family zinc finger 2): PMID 22018640, 24925287, 22912426, 24901717, 23879935, 24396573
- GPX1 (glutathione peroxidase 1): PMID 20052769, 21116022, 23737148, 24498481, 22062949, 24039361
- HBB (hemoglobin subunit beta): PMID 24079284, 21732613, 24843607, 24843614, 23328274, 22536073
- HEBP1 (heme binding protein 1): PMID 24786451, 24157545, 23131562, 20831192, 23936010, 23936010
- HMOX1 (heme oxygenase 1): PMID 24361890, 24361890, 24157545, 23131562, 23131562, 20831192
- HSD11B1 (hydroxysteroid 11-beta dehydrogenase 1): PMID 20804805, 23312052, 20089728, 23177971, 23209576, 23884386
- ICAM1 (intercellular adhesion molecule 1): PMID 20456591, 21755327, 20664801, 20573493, 20573493, 22215136
- IFNG (interferon gamma): PMID 22411387, 22951188, 21894532, 20187917, 20620762
- IGFBP1 (insulin like growth factor binding protein 1): PMID 21036590, 23550153, 20425756, 24100164, 24064233, 24064233
- IL10 (interleukin 10): PMID 22106967, 22912426, 22912426, 20798165, 20798165, 23999253
- IL13 (interleukin 13): PMID 22449171, 23224081, 22805468, 22902330, 24134486, 23957343
- IL1B (interleukin 1 beta): PMID 22755107, 20514317, 20364438, 20831192, 20466437, 20466437
- IL2 (interleukin 2): PMID 23112985, 22902522, 24064233, 21813917, 23600826
- IL27 (interleukin 27): PMID 23276800, 22923017, 23888317, 24324736, 23600826
- IL4 (interleukin 4): PMID 20817424, 22902522, 22951188, 22951188, 24312486, 20187917
- IL6 (interleukin 6): PMID 23299385, 22293241, 22293241, 23874068, 23948862, 20496538
- INS (insulin): PMID 23885702, 24371037, 21726979, 21901116, 21879986, 22415588
- IRF6 (interferon regulatory factor 6): PMID 24122998, 21871881, 24177907, 19784538, 22080018, 23063410
- ISYNA1 (inositol-3-phosphate synthase 1): PMID 21773019, 24113544, 19784538, 20347779, 20724486, 23677863
- JUP (junction plakoglobin): PMID 20348368, 22122770, 22893204, 20689756, 23895505, 23714467
- LEP (leptin): PMID 19573960, 21036590, 21472260, 23550153, 21879986, 23512346
- LPL (lipoprotein lipase): PMID 22018640, 21274596, 24854955, 20525346, 21569430
- MAPK3 (mitogen-activated protein kinase 3): PMID 24083967, 24927915, 20435846, 23361365, 23849180, 23849180
- MMEL1 (membrane metalloendopeptidase like 1): PMID 23390192, 20702811, 23329646, 20652432, 24806387, 24806387
- MMP9 (matrix metallopeptidase 9): PMID 21799946, 21799946, 23890848, 24925287, 21193197, 24798452
- MPO (myeloperoxidase): PMID 21362086, 22809098, 21571092, 21571092, 22927428
- MTR (5-methyltetrahydrofolate-homocysteine methyltransferase): PMID 23276800, 23642735, 21799946, 22507886, 24360206, 22907941
- NELFCD (negative elongation factor complex member C/D): PMID 21099447, 20122166, 22805468, 23864512, 20854895
- NFKB2 (nuclear factor kappa B subunit 2): PMID 21871881, 22536073, 21838782, 22038684, 20042400, 23672803
- NGF (nerve growth factor): PMID 18620782, 20202804, 19369057, 22564256, 22564256, 22146060
- OPTN (optineurin): PMID 21423000, 23890848, 22483364, 23999253, 23291252, 21889886
- PGD (phosphogluconate dehydrogenase): PMID 20363834, 21151462, 23680128, 22556214, 23510369
- PHETA1 (PH domain containing endocytic trafficking adaptor 1): PMID 22934819, 23265531, 20101527, 24396061, 24396573, 24293255
- PITX1 (paired like homeodomain 1): PMID 22576378, 23268079, 21142420, 22308941, 24842322, 23865049
- PLA2G7 (phospholipase A2 group VII): PMID 20706728, 22819432, 23835245, 21683321, 24528690, 23325450
- PLXNA3 (plexin A3): PMID 24259598, 21546043, 23107732, 22762527, 21732977, 23329646
- PNPLA2 (patatin like domain 2, triacylglycerol lipase): PMID 24012207, 21835087, 21497077, 21157308, 22796147
- PNPLA3 (patatin like domain 3, 1-acylglycerol-3-phosphate O-acyltransferase): PMID 20299737, 19573960, 21519758, 21472260, 23550153, 23734181
- PPARG (peroxisome proliferator activated receptor gamma): PMID 23567850, 20122166, 20336774, 23168911, 23825994, 22038684
- PTGS1 (prostaglandin-endoperoxide synthase 1): PMID 20688263, 20548327, 20463020, 24629803, 24629803, 21504136
- RHO (rhodopsin): PMID 20071693, 23494041, 19890671, 21119686, 19666930, 20664801
- RNASEH2A (ribonuclease H2 subunit A): PMID 21367920, 22470031, 21659508, 22169119, 20573493, 24447911
- SCD (stearoyl-CoA desaturase): PMID 21705343, 21950169, 22639141, 21707030, 22194195, 21093950
- SLC25A20 (solute carrier family 25 member 20): PMID 20471951, 20621517, 19369057, 20336774, 20336774, 21917707
- SLC2A4 (solute carrier family 2 member 4): PMID 20970313, 22137266, 20885391, 24834523, 21569430
- SLC7A1 (solute carrier family 7 member 1): PMID 19666200, 20052769, 23112985, 23112985, 24250476, 22819560
- SOD1 (superoxide dismutase 1): PMID 24250476, 20463020, 23029301, 23113026, 23220612, 22781401
- SREBF1 (sterol regulatory element binding transcription factor 1): PMID 23886516, 20589757, 22415588, 23680128, 24729033, 21753123
- STAT3 (signal transducer and activator of transcription 3): PMID 22285823, 23855973, 23361365, 23361365, 23864512, 24447911
- TAOK1 (TAO kinase 1): PMID 24925287, 23071533, 20664801, 22169119, 23672803, 23339927
- TAS2R62P (taste 2 receptor member 62, pseudogene): PMID 22914588, 23803297, 24928171, 24842322, 24184945, 23818766
- TLR4 (toll like receptor 4): PMID 22901688, 22586114, 23433401, 23339927, 24733548, 24005609
- TNF (tumor necrosis factor): PMID 20538444, 20538444, 21131061, 22285316, 19952281, 24803948
- TNFAIP1 (TNF alpha induced protein 1): PMID 24280255, 22914588, 21115589, 23985420, 24710321, 23803297
- TP53 (tumor protein p53): PMID 21217086, 24246761, 24454781, 20525221, 24918290
- TRAPPC9 (trafficking protein particle complex subunit 9): PMID 19582587, 20037794, 24080436, 24470182, 21621335, 21329579
- VCAM1 (vascular cell adhesion molecule 1): PMID 20573493, 20573493, 21285075, 22572621, 23312051
- VEGFA (vascular endothelial growth factor A): PMID 21741084, 22993129, 21779563, 24217192, 23677863, 22781401

Compound: Eicosapentaenoic acid
